GO term: S-methyl-5-thioribose-1-phosphate isomerase activity
Species: Xenopus laevis
Database: Gene Ontology annotations
Description: Catalysis of the reaction: S-methyl-5-thio-alpha-D-ribose 1-phosphate = S-methyl-5-thio-D-ribulose 1-phosphate.
Identifier: GO:0046523
Synonyms: 5-methylthioribose-1-phosphate isomerase activity
Parent terms: is a intramolecular oxidoreductase activity, interconverting aldoses and ketoses
Aspect: molecular function
Evidence codes: IEA electronic annotation

Genes annotated directly (1):
- mri1.L (methylthioribose-1-phosphate isomerase 1 L homeolog): enables, IEA
